Organism: Mus musculus
Source: Mouse Genome Informatics, Mammalian Phenotype annotations of single-gene genotypes

Genes whose perturbation gives this phenotype (5):
- Kcna1 (potassium voltage-gated channel, shaker-related subfamily, member 1): Kcna1<tm1Tem>/Kcna1<tm1Tem> PMID:24270080
- Ryr2 (ryanodine receptor 2, cardiac): Ryr2<tm1Slh>/Ryr2<+> PMID:27482086
- Scn1a (sodium channel, voltage-gated, type I, alpha): Scn1a<tm1.1Swl>/Scn1a<+> PMID:25725421
- Shank3 (SH3 and multiple ankyrin repeat domains 3): Shank3<tm1.2Bux>/Shank3<+> PMID:21167025
- Trap1 (TNF receptor-associated protein 1): Trap1<em1Iimcb>/Trap1<em1Iimcb> PMID:39333440

Phenotype: decreased paired-pulse ratio
decrease in the ratio of the amplitude of the second response to the first response in central synapses following activation twice in rapid succession
Identifier: MP:0014253
Synonyms: decreased paired pulse ratio; reduced PPR
Parent terms: is a abnormal paired-pulse ratio
